Curated Gene Ontology annotations of one organism
Evidence codes: ISS sequence or structural similarity

cytochrome-c oxidase activity (molecular function, GO:0004129)
- COI (Cytochrome c oxidase subunit 1): enables, ISS

mitochondrial inner membrane (cellular component, GO:0005743)
- COI: located in, ISS

Organism: Planctoteuthis danae
